Organism: Homo sapiens
Source: Harmonizome dataset TISSUES Experimental Tissue Protein Expression Evidence Scores
Set type: tissue
Association: protein-tissue associations by integrating evidence from experimental studies
Measurement: association by data aggregation

Genes (569):
TOMM20, RPL41, CBLN1, FABP7, CKMT1B, CKB, ATP1B2, PTGIR, ARF3, MEG3, EEF1A2, FUS, NPM1, HSPA8, UBC, UBB, MBP, CST3, S100B, RPL10, GFAP, STXBP1, ZIC1, RPL4, STX1B,
GDI1, DLG4, GBX2, NUCLEOLIN, ALDOC, PLP1, ATP5F1B, EEF2, ATP1A3, SNAP25, CHAMP1, KHNYN, PPP1R9B, CLU, AKAP1, MADD, H2AC12, ERG28, PCLO, CELF2, RTN3, RAMAC, PCDHB6, SON, SLMAP,
NBEA, GLUD2, PDIA3, MUC2, FGL2, HOMER3, NRN1, NHP2, SRI, ZNF207, CFL1, CFL2, SPOCK2, ATP6V1F, CRYAB, MLLT11, INHBB, GOLGA7, PTMS, RAD23A, TRAP1, ST13, SEPTIN3, SRSF5, SRSF6,
CUTA, HPCAL4, NDRG4, NDRG3, QRICH1, NDRG2, TMEM145, SLC6A1, ATP6V0E2, SEPTIN4, PTMAP7, KPNB1, MTA1, EIF5, ARL17A, PSIP1, SCAF8, COA3, CA8, ALYREF, VAMP2, PLEKHB1, WASF3, HECTD4, MDM2,
ATN1, TOB1, C17orf58, NDUFA8, PPP1R8, CA11, TPM4, PER3, PNRC2, GNAO1, GAPDH, EIF4G2, OBSCN-AS1, ZNF518B, PCDH9, RPL34, RPL32, ATF4, GPI, BSG, ATP1B1, GABRA6, GABRA1, PSMC5, MARCHF6,
LUC7L3, NME7, TIAM1, NF1, DYNC1H1, MTSS2, MDH1, PNMA1, INA, RUNDC3A, CAPNS1, QKI, SLC25A3, ALS2, NUP210L, EML6, RPL13A, APEX1, KMT2A, KMT2E, HEXIM1, RAB3A, CHGB, PNISR, CLPTM1,
CACNA1A, PJA2, PAX6, KCNJ3, UNC13A, RTN4, DDX17, TSPAN7, HSP90AA1, HSPA9, FOXC1, ZNF609, TMSB4XP4, RPS4X, SLC25A6, KIF5A, KIF5B, KIF5C, USP48, RPS5, RPS3, SCAMP5, LY6E, BHLHE41, PABPC1L2A,
WBP11, ARL8A, CNTN1, UNC80, TUBA4A, SYT11, ATP6V1G2, RTL8C, PRPF38B, GPM6B, DYNLRB1, MAP6D1, NCDN, RPS2, RPS9, RPL29, CADM3, PIP5K1C, ZIC2, APLP2, PRRC2C, PRRC2B, C1GALT1, NTM, SPTAN1,
EIF4B, PI4KA, BLCAP, ALDOA, BTBD3, TPT1, PEA15, SPCS2, RPL28, RPL26, RPL21, TRIM37, GTF2I, SLC1A3, CREBBP, GOT2, STMN3, TECR, CNP, SUMO3, ZNF195, PDS5B, NFIX, HIVEP2, ATP6V1B2,
EIF4A2, RAB11B, MRFAP1, ZBTB18, PARK7, AP2M1, AGT, ARF1, CLIP3, ARGLU1, ARHGAP5, TMSB4XP8, HSP90AB1, PA2G4, RRAGA, RPS18, RPS15, SLC22A17, HBA2, MED13L, ATP9A, CLTC, TMEM59L, AAK1, ATP6AP1,
ACOT7, GABRB2, TENT4A, PCDHB14, RPS11, RPS16, POLR2A, SUMO2, ZIC3, SPARCL1, LENG8, GABARAPL3, GMPS, CLSTN1, CLSTN3, ATP2B2, PABPC1, IDS, MON1A, TMEM178A, RMND5A, AP3B2, SRP9, TRIR, PCBP1,
PCBP2, MIR1244-1, CDK9, PRKCZ, RPL15, RPL13, RPL18, NSF, UBXN7, BTBD8, ADAR, SF3A1, SNCA, PRRT2, HNRNPA2B1, NGRN, TRAPPC1, RPS20, RPS29, TMBIM6, TMSB4X, COX6A1, NREP, MAB21L1, CBX6,
SLAIN1, HNRNPU, HNRNPK, FASN, HNRNPM, HNRNPC, CALB2, RPS23, RPS24, UBTF, COPS5, MDGA1, ENO2, DNASE1L1, WBP2, SNCB, DDX24, CALB1, RPL37A, NRIP2, LYL1, OGT, CLDND1, RPS26, NIPAL3,
SERINC3, CAMTA2, PSMD4, TUBB, HDAC2, STXBP5L, SYN1, UBE2L3, ZC3H13, ZC3H18, GRINA, PSAP, LRPAP1, PNN, APP, PMS2P5, PAGR1, SV2B, SV2A, RPL8, RPL9, RPL6, RPL5, SCD, RIMS1,
ITM2B, VPS52, PCP2, CNKSR2, QDPR, HSPA1A, LAPTM4A, FTH1, SYNE1, BRD2, SLC36A1, GABBR1, NLGN2, KCNA1, FTL, BEX3, ABLIM1, FAIM2, TRMT112, HPCA, KCTD12, TUBA1A, EEF1A1, CALR, TRIM9,
PFN2, SHANK1, KIDINS220, NR1D1, CALM2, CALM1, CAMKK2, LPCAT1, PDK2, ATP5F1C, SNAP91, SLC17A7, RPL12, SYT4, SYP, ENO1, MAP1A, MAP1B, DCXR, THRA, TLE5, AGAP4, BASP1, YWHAH, YWHAE,
PLD3, PPIA, SRSF11, DCTN2, HNRNPL, GOLGB1, MAP2, CAMLG, YY1AP1, MAPT, AARS1, CNBP, TSPYL1, FAT2, TMEM242, MARCHF10, H1-4, SMARCC2, SLC38A2, VSNL1, UBA52, HNRNPA0, HNRNPA1, TPI1, UBA1,
PHF23, USP11, KLC2, SIRPA, CCNI, NEFH, NRG4, NRGN, EIF4EBP2, PPIP5K1, CLASP2, SPARC, CIRBP, CSNK2B, FXYD1, GPRC5B, RCN2, RHOB, NPR3, PVALB, NEFL, NEUROD1, ST18, HMGB1, KRABD3,
RBM8A, ADAM22, NXF1, KCTD2, GATM, SS18L2, UCHL1, RAB7A, APLP1, HOXD11, KIF1A, KIF1B, SUGP2, WAC, RPL37, ATP1A1, DPYSL2, MLF2, RAC1, TUBG1, NPTX1, MTURN, TTC3, CDK16, RAB3IP,
ROGDI, NAPA, SLC35B2, PMS2P1, RPS3A, ATP1A2, MTCL1, RPL31, ANK2, ANK3, EZH1, NDUFB8, ANKRD40, KANSL1, CDK5R1, SH3GL2, POFUT4, TNFSF4, TPPP, PEG3, ATP2A2, GAP43, CPSF6, SRRM1, MRPS22,
ATP5PD, ME2, ATP5F1D, CPE, MIA3, CMTM2, BARHL2, KARS1, SEC22B, ATP5IF1, PRNP, CFAP95, PRPF8, TMSB10, CHN1, CHN2, CCSAP, SRRM2, PKD1, PEG10, H3-3B, H3-3A, ATP6V0A1, ATP5F1A, CITED2,
LMNA, MARCKS, RUNX1T1, SPTBN1, APOD, APOE, PREPL, NAP1L2, NAP1L3, ZNF532, PURA, TIMM10B, FGF17, MRFAP1L1, PKM, H3-4, ATP6V0C, NONO, EIF3C, NCAM1, ARL6IP5, ARL6IP1, MAPK8IP3, PRKAR1A, PTPN2,
BTF3, NAE1, NAP1L5, CANX, ASH1L, DTX2P1-UPK3BP1-PMS2P11, PTGDS, ANKRD36, AK1, SF1, USP22, ERP29, TIMP4, DDX5, PAFAH1B1, ACTB, RPL27A, RTN1, BPHL

Gene set: hindbrain
The posterior of the three primary divisions of the developing vertebrate brain or the corresponding part of the adult brain that includes the cerebellum, the medulla oblongata, and in mammals the pons and that controls autonomic functions and equilibrium. (BRENDA Tissue and Enzyme Source Ontology, BTO_0000672)
